Organism: Homo sapiens
Source: Rat Genome Database disease ontology annotations
Evidence codes: IEP expression pattern

Genes annotated directly (1):
- GGT1 (gamma-glutamyltransferase 1): IEP PMID:1680936

Further genes annotated to more specific terms (3):
IL17A, TAP2, VDR

Disease: Paucibacillary Leprosy
A form of LEPROSY classified by the World Health Organization for the purpose of treatment, based on clinical manifestations and skin smear results. Patients with paucibacillary leprosy have fewer than six skin lesions with no causative agent MYCOBACTERIUM LEPRAE on any slit-skin smear testing. Paucibacillary leprosy encompasses indeterminate, borderline tuberculoid, and tuberculoid leprosy.
Identifier: DOID:9001594
Synonyms: Borderline Tuberculoid; Borderline Tuberculoids; Indeterminate Tuberculoid; Indeterminate Tuberculoids; Paucibacillary Leprosies
Parent terms: is a leprosy
Child terms with annotated genes: tuberculoid leprosy (3)
